KEGG_B_CELL_RECEPTOR_SIGNALING_PATHWAY
Homo sapiens, MSigDB 2026.2.Hs, KEGG legacy pathways

B cell receptor signaling pathway. B cells are an important component of adaptive immunity. They produce and secrete millions of different antibody molecules, each of which recognizes a different (foreign) antigen. The B cell receptor (BCR) is an integral membrane protein complex that is composed of two immunoglobulin (Ig) heavy chains, two Ig light chains and two heterodimers of Ig-alpha and Ig-beta. After BCR ligation by antigen, three main protein tyrosine kinases (PTKs) -the SRC-family kinase LYN, SYK and the TEC-family kinase BTK- are activated. Phosphatidylinositol 3-kinase (PI3K) and phospholipase C-gamma 2 (PLC-gamma 2) are important downstream effectors of BCR signalling. This signalling ultimately results in the expression of immediate early genes that further activate the expression of other genes involved in B cell proliferation, differentiation and Ig production as well as other processes.

Exact source: hsa04662

Members (75):
AKT1, AKT2, AKT3, BCL10, BLNK, BTK, CARD11, CD19, CD22, CD72, CD79A, CD79B, CD81, CHP1, CHP2, CHUK, CR2, DAPP1, FCGR2B, FOS, GRB2, GSK3B, HRAS, IFITM1, IKBKB,
IKBKG, INPP5D, JUN, KRAS, LILRB3, LYN, MALT1, MAP2K1, MAP2K2, MAPK1, MAPK3, NFAT5, NFATC1, NFATC2, NFATC3, NFATC4, NFKB1, NFKBIA, NFKBIB, NFKBIE, NRAS, PIK3AP1, PIK3CA, PIK3CB, PIK3CD,
PIK3CG, PIK3R1, PIK3R2, PIK3R3, PIK3R5, PLCG2, PPP3CA, PPP3CB, PPP3CC, PPP3R1, PPP3R2, PRKCB, PTPN6, RAC1, RAC2, RAC3, RAF1, RASGRP3, RELA, SOS1, SOS2, SYK, VAV1, VAV2, VAV3
